PEX11B
Homo sapiens, miEAA, miRTarBase mature

microRNAs (41):
hsa-miR-379-5p, hsa-let-7c-5p, hsa-miR-4496, hsa-miR-3125, hsa-let-7f-5p, hsa-miR-381-5p, hsa-miR-7855-5p, hsa-miR-4458, hsa-miR-6831-5p, hsa-miR-4739, hsa-miR-6077, hsa-miR-5708, hsa-let-7g-5p, hsa-miR-1321, hsa-miR-375-3p, hsa-miR-30a-5p, hsa-miR-4500, hsa-let-7d-5p, hsa-miR-4710, hsa-miR-3529-5p, hsa-let-7a-5p, hsa-miR-3927-3p, hsa-miR-193b-3p, hsa-miR-6086, hsa-miR-4261,
hsa-miR-6892-5p, hsa-miR-766-5p, hsa-miR-494-3p, hsa-miR-1294, hsa-miR-4756-5p, hsa-miR-98-5p, hsa-let-7i-5p, hsa-let-7b-5p, hsa-let-7e-5p, hsa-miR-377-5p, hsa-miR-202-3p, hsa-miR-3916, hsa-miR-6859-5p, hsa-miR-6880-5p, hsa-miR-4475, hsa-miR-7106-5p
